Gene list: Agammaglobulinemia X-linked type 2
Species: Homo sapiens
Database: Enrichr library Rare Diseases AutoRIF Gene Lists
Set type: genes associated with a disease
Resource: https://amp.pharm.mssm.edu/geneshot/

Genes (72):
- ABO (ABO, alpha 1-3-N-acetylgalactosaminyltransferase and alpha 1-3-galactosyltransferase)
- ADM (adrenomedullin)
- AFP (alpha fetoprotein)
- APC (APC regulator of Wnt signaling pathway)
- BCL2L1 (BCL2 like 1)
- BCR (BCR activator of RhoGEF and GTPase)
- BTK (Bruton tyrosine kinase)
- C2 (complement C2)
- C3 (complement C3)
- C5 (complement C5)
- CA2 (carbonic anhydrase 2)
- CASP8 (caspase 8)
- CCR7 (C-C motif chemokine receptor 7)
- CD19 (CD19 molecule)
- CD27 (CD27 molecule)
- CD274 (CD274 molecule)
- CD28 (CD28 molecule)
- CD34 (CD34 molecule)
- CD4 (CD4 molecule)
- CD40 (CD40 molecule)
- CD40LG (CD40 ligand)
- CD5 (CD5 molecule)
- CFLAR (CASP8 and FADD like apoptosis regulator)
- COIL (coilin)
- CR1 (complement C3b/C4b receptor 1 (Knops blood group))
- CR2 (complement C3d receptor 2)
- CRP (C-reactive protein)
- CXCR5 (C-X-C motif chemokine receptor 5)
- CYBB (cytochrome b-245 beta chain)
- DHX9 (DExH-box helicase 9)
- EGF (epidermal growth factor)
- FADD (Fas associated via death domain)
- FAS (Fas cell surface death receptor)
- HEBP1 (heme binding protein 1)
- HMOX1 (heme oxygenase 1)
- ICOS (inducible T cell costimulator)
- IKBKB (inhibitor of nuclear factor kappa B kinase subunit beta)
- IKBKG (inhibitor of nuclear factor kappa B kinase regulatory subunit gamma)
- IL10 (interleukin 10)
- IL2 (interleukin 2)
- IL21R (interleukin 21 receptor)
- IL2RG (interleukin 2 receptor subunit gamma)
- INPPL1 (inositol polyphosphate phosphatase like 1)
- ITK (IL2 inducible T cell kinase)
- LAT (linker for activation of T cells)
- LYN (LYN proto-oncogene, Src family tyrosine kinase)
- MYD88 (MYD88 innate immune signal transduction adaptor)
- NFE2L2 (NFE2 like bZIP transcription factor 2)
- NUCLEOLIN (nucleolin multifunctional protein)
- PI3 (peptidase inhibitor 3)
- PIP (prolactin induced protein)
- PRDM1 (PR/SET domain 1)
- RAG2 (recombination activating 2)
- SH2D1A (SH2 domain containing 1A)
- SRC (SRC proto-oncogene, non-receptor tyrosine kinase)
- SRI (sorcin)
- SYK (spleen associated tyrosine kinase)
- TEC (tec protein tyrosine kinase)
- TIRAP (TIR domain containing adaptor protein)
- TLE5 (TLE family member 5, transcriptional modulator)
- TLR2 (toll like receptor 2)
- TLR3 (toll like receptor 3)
- TLR4 (toll like receptor 4)
- TLR6 (toll like receptor 6)
- TLR7 (toll like receptor 7)
- TLR8 (toll like receptor 8)
- TLR9 (toll like receptor 9)
- TNF (tumor necrosis factor)
- TNFRSF13B (TNF receptor superfamily member 13B)
- TNFSF13B (TNF superfamily member 13b)
- TREM1 (triggering receptor expressed on myeloid cells 1)
- TYROBP (transmembrane immune signaling adaptor TYROBP)
